InterPro Predicted Protein Domain Annotations
Organism: Homo sapiens
Source: Harmonizome
Protein domains predicted for gene products based on sequence similarity to known domain signatures

APOF (Apolipoprotein F)
TMEM214 (Protein of unknown function DUF2359, TMEM214)
SEC61G (Preprotein translocase subunit SecE)
ST20 (Suppressor of tumourigenicity 20 protein)
SPATC1, SPATC1L (Speriolin, C-terminal)
APOD (Apolipoprotein D, vertebrates)
EMC1 (Domain of unknown function DUF1620)
RRP15 (Protein of unknown function DUF1665)
C18ORF21 (Uncharacterised protein UPF0711)
NRBF2 (Protein of unknown function DUF1875)
PTGER2 (Prostanoid EP2 receptor)
CCR2 (CC chemokine receptor 2)
MANBA (Beta mannosidase)
AMPD3 (AMP deaminase 3)
MVD (Diphosphomevalonate decarboxylase)
ADRA1D (Alpha 1D adrenoceptor)
APOC1 (Apolipoprotein C-I)
TEDC1 (Domain of unknown function DUF4510)
AMPH, BIN1, BIN2 (Amphiphysin)
FYTTD1 (Protein of unknown function DUF1346)
CNKSR1, CNKSR2, CNKSR3 (CRIC domain, Chordata)
CEP78 (Centrosomal protein of 78kDa)
NFS1, SCLY (Cysteine desulfurase, NifS)
MAB21L4 (Uncharacterised protein C2orf54)
AGRP, ASIP (Agouti)
TLR8 (Toll-like receptor 8)
CMBL (Dienelactone hydrolase)
POF1B (Protein POF1B)
NMT1, NMT2 (Myristoyl-CoA:protein N-myristoyltransferase)
AQP9 (Aquaporin 9)
